Organism: Bos taurus
Source: Gene Ontology annotations
Aspect: biological process
Evidence codes: IBA biological aspect of ancestor; IEA electronic annotation; IMP mutant phenotype; ISS sequence or structural similarity

Genes annotated directly (6):
- AQP1 (aquaporin 1): involved in, ISS
- AQP2 (aquaporin 2): involved in, ISS; IBA; IEA
- AQP3 (aquaporin 3): involved in, ISS; IBA; IEA
- AQP4 (aquaporin 4): involved in, ISS; IBA
- AQP8 (aquaporin 8): involved in, IBA; IEA
- MIP (major intrinsic protein of lens fiber): involved in, IMP PMID:23893133; ISS; IBA; IEA

Genes annotated directly: involved in, IEA (6):
- AQP12 (aquaporin 12)
- AQP5 (aquaporin 5)
- AQP10 (aquaporin 10)
- A0AAF6YHR7
- SLC14A1 (solute carrier family 14 member 1)
- SLC4A11 (solute carrier family 4 member 11)

Genes annotated directly: involved in, IBA (4):
- AQP7 (aquaporin 7)
- AQP9 (aquaporin 9)
- CFTR (CF transmembrane conductance regulator)
- UPK3A (uroplakin 3A)

Further genes annotated to more specific terms (4):
AVPR2, HAS2, SLC5A1, HYAL2

GO term: water transport
The directed movement of water (H2O) into, out of or within a cell, or between cells, by means of some agent such as a transporter or pore.
Identifier: GO:0006833
Parent terms: is a fluid transport
Child terms with annotated genes: renal water transport (5); transepithelial water transport (4)
